Hyperpolarization cyclic nucleotide-gated channel 1 (HCN1)
Therapeutic Target Database, literature-reported target

Gene: HCN1
Synonyms: Potassium/sodium hyperpolarization-activated cyclic nucleotide-gated channel 1; Brain cyclic nucleotide-gated channel 1; BCNG1; BCNG-1
Class: Voltage-gated ion channel
Function: Contributes to the native pacemaker currents in heart (If) and in neurons (Ih). May mediate responses to sour stimuli. Hyperpolarization-activated ion channel exhibiting weak selectivity for potassium over sodium ions.

Drugs by highest clinical status
Investigative: MEL57A (blocker (channel blocker))
